# protein-disulfide reductase [NAD(P)H] activity

Organism: Aspergillus nidulans FGSC A4
Source: Gene Ontology annotations
Aspect: molecular function
Evidence codes: IBA biological aspect of ancestor; IEA electronic annotation

Catalysis of the reaction: protein-dithiol + NAD(P)+ = protein-disulfide + NAD(P)H + H+.

Genes annotated directly (1):
- ANIA_08630 (uncharacterized protein): enables, IBA; IEA

Further genes annotated to more specific terms (4):
ANIA_08218, trr1, ANIA_06963, gliT

Identifier: GO:0047134
Synonyms: protein disulfide reductase (NAD(P)H) activity; protein-disulfide reductase (NAD(P)) activity
Parent terms: is a protein-disulfide reductase activity; is a oxidoreductase activity, acting on a sulfur group of donors, NAD(P) as acceptor
Child terms with annotated genes: thioredoxin-disulfide reductase (NADPH) activity (4)
